Organism: Homo sapiens
Source: Rat Genome Database disease ontology annotations
Evidence codes: IAGP association of genotype and phenotype

Genes annotated directly (2):
- IMPG2 (interphotoreceptor matrix proteoglycan 2): IAGP from ClinVar
- PRPH2 (peripherin 2): IAGP from ClinVar; IAGP from OMIM; IAGP from ClinVar PMID:11139241; 4 more

Disease: Vitelliform Macular Dystrophy 3
Identifier: DOID:9007965
Synonyms: adult-onset foveomacular dystrophies; adult-onset foveomacular dystrophy; ADULT ONSET VITELLIFORM DYSTROPHY; Adult Onset Vitelliform Macular Dystrophy; AOFMD; AVMD
Parent terms: is a vitelliform macular dystrophy
